translation reinitiation
Aspergillus nidulans FGSC A4, Gene Ontology annotations

A gene-specific translational control mechanism where the small ribosomal subunit remains attached to the mRNA following termination of translation, then resumes scanning on the same mRNA molecule and initiates again at a downstream start site. Reinitiation depends on de novo recruitment of the ternary complex that is required to recognize the next AUG codon.

Identifier: GO:0002188
Parent terms: is a cytoplasmic translational initiation
Aspect: biological process
Evidence codes: IBA biological aspect of ancestor; IEA electronic annotation

Genes annotated directly (4):
- tma22 (putative RNA binding protein Tma22): involved in, IBA
- tif32 (translation initiation factor eIF3 core subunit tif32): involved in, IBA
- ANIA_10175 (translation machinery-associated protein 20): involved in, IBA
- tif35 (translation initiation factor eIF3 core subunit g): involved in, IEA
